opn
Homo sapiens, Harmonizome dataset GeneRIF Biological Term Annotations

Set type: biological term
Association: gene-biological term associations from literature-supported statements describing functions of genes
Measurement: association by literature curation

Genes (100):
TNFRSF11B CD44 CADM3 BRMS1 HMGA2 MET LGALS3 HMGB1 NFKB1 ESRRA CTNNB1 G3BP1 ITGB3 MYB CCL20 ERG PTEN ITGA5 BIRC5 CSF3 ITGA9 MAPK1 VTCN1 HGF SDC4
PLAU ITGAV AKT1 CXCL8 FGF2 IFNA1 CEACAM1 IBSP RELA NR4A2 LMX1A MIR299 LEF1 MMP2 SELE SRC RUNX2 VEGFA COL18A1 TFCP2 P2RY1 CTSD BCL2 DSPP LIF
AHSG HTATIP2 MIR181A2 SCGB1A1 SPP1 TCF7L2 ADIPOQ LTBP2 TLN1 CYP1A1 NF2 TNFSF11 EGFR F2 VCAM1 TNF IL6 CCN2 PROM1 EEF1A1 MGP CPA6 CRP GLI1 IFRD1
SERPINF2 ERCC2 MMP9 PTK2 PLK1 MAF CCL2 IL18 CCL5 SDC1 TGFB1 MAP3K8 ITGB1 MAPK3 HIF1A ICAM1 JUN PEBP1 VDR PIK3CA IFITM3 ALPL TGFBR2 TNC AFP
